Gene set: TG(20:3(5Z,8Z,11Z)/20:3n6/20:5(5Z,8Z,11Z,14Z,17Z))
Species: Homo sapiens
Database: Harmonizome dataset HMDB Metabolites of Enzymes
Link: http://www.hmdb.ca/metabolites/HMDB51207
Set type: metabolite
Association: protein-metabolite associations by manual literature curation
Measurement: association by literature curation

Genes (34):
APOA1, APOA4, APOA5, APOB, APOC3, APOE, CD36, CEL, CES1, CETP, CPT1A, CPT1B, CPT2, DGAT1, DGAT2, LIPA, LIPC, LIPE, LIPF, LIPG, LPL, MGLL, MOGAT1, MOGAT2, MOGAT3,
MTTP, P4HB, PLB1, PNLIP, PNLIPRP1, PNLIPRP2, PNPLA3, PNPLA4, SLC27A1
